GO term: sulfide oxidation
Species: Sus scrofa
Database: Gene Ontology annotations
Description: The chemical reactions and pathways resulting in the conversion of sufide to sulfite or sulfate.
Identifier: GO:0019418
Synonyms: hydrogen sulfide catabolic process; sulphide oxidation
Parent terms: is a sulfur compound metabolic process
Aspect: biological process
Evidence codes: IEA electronic annotation

Genes annotated directly (2):
- SQOR (sulfide quinone oxidoreductase): involved in, IEA
- ETHE1 (ETHE1 persulfide dioxygenase): involved in, IEA
